Organism: Homo sapiens
Source: Enrichr library Rummagene signatures
Set type: gene sets mined from supplementary tables of open-access papers
Resource: https://rummagene.com/

Labelled down (375):
KLF11, SNAI1, MYB, FOXC1, DLX5, TBX21, HOXA4, MYCN, NFYC, BHLHE23, TFDP3, GATA4, HES2, OLIG1, PRDM1, FIGLA, NFE2, TBX19, TGIF2LY, SIX2, FOXD2, ZBTB12, ERG, TEAD4, GLIS2,
NHLH2, POU5F1B, EGR3, ETS2, HOXD9, ATF7, EVX1, YY1, HES5, POU6F1, POU1F1, SP8, SP4, IKZF1, FOXL1, OLIG3, ESRRA, VDR, MEOX2, CDX4, MGA, MEIS3P2, USF1, CCDC169-SOHLH2, TGIF2,
TBX20, HOXA1, LHX5, TLX2, SP1, SOX4, MSX1, FOXA1, FOS, NKX6-1, LBX2, FOXK2, KLF15, HIF1A, ELF1, NR2F1, ALX3, JUN, ELF3, EVX2, LMX1A, FERD3L, NKX6-3, VEZF1, HOXC4,
NOTO, TCF4, TBR1, EGR2, FOXF2, POU3F4, TEAD3, FOXP1, MEIS3P1, GATA5, SRF, MLXIPL, FLI1, PHOX2A, GRHL2, BATF, NFIB, IRF8, TBX2, CREB3L4, ZBTB33, OLIG2, RBPJ, NR6A1, MYOG,
ZBTB14, TFEC, TBX18, MEF2D, IRF5, NKX2-2, TEAD2, POU4F2, KLF10, MYF6, BARX1, EGR1, GATA6, MNX1, NR4A1, GBX1, NR2C1, ATOH1, TFAP4, NR4A2, TBX6, NFIA, NR1I3, NEUROG2, PKNOX2,
HOXB13, RAX, NEUROD1, NFATC3, SNAI3, MEIS3, TBX1, KLF6, SCRT2, SPIC, NFATC4, PAX4, ELF2, FOXA2, TBX4, PBX2, ETV5, FOXE1, NFATC2, ELF4, PBX1, GATA3, PPARD, BACH2, FOXP2,
CDX1, JUNB, ELF5, GSC, HOXB7, DRGX, TFEB, LHX2, SIX1, NFYB, TBX5, CDX2, SP9, IRF2, SOX9, TFDP1, PKNOX1, SNAI2, KLF5, HOXB6, E2F3, HOXD3, KLF2, RORA, BORCS8-MEF2B,
TFE3, SOX2, GATA2, CEBPE, THAP11, HESX1, VAX1, CLOCK, ETV1, TWIST1, OTX2, HOXB2, PRRX2, ETV6, HOXB5, TEAD1, FOXN3, FOXO3, HOXC8, NFIC, TCF21, EN2, MSC, ZBTB18, HOXA13,
TCF12, BHLHA15, ATF2, GBX2, HOXA5, OTX1, LBX1, EGR4, ARNT2, PDX1, HEY1, KLF13, FOXO4, ATF3, SOX13, EN1, TBX3, MLX, HES6, FOXD1, MAX, RHOXF1, LHX1, UNCX, ETS1,
ASCL1, MXI1, ISL2, NRF1, IRF4, HOXA10, ESX1, HES7, BSX, SPIB, FOSL1, BCL6, SOX8, ATOH7, ZFP42, BACH1, PITX2, NKX2-3, NR2C2, ZBTB7A, ISX, TFAP2A, HOXB3, SOX10, KLF16,
MZF1, FOXK1, ETV3, NFYA, HAND2, BHLHE40, EMX1, FOSL2, PHOX2B, PITX1, SPI1, IRF1, TGIF2LX, MEF2A, NKX6-2, GABPA, USF2, MITF, SOHLH2, HNF1B, MAFK, FEV, CEBPG, BHLHE41, KLF9,
JUND, ETV2, DLX6, MYOD1, GRHL1, RELA, FOXC2, MSGN1, ELK4, ETV4, JDP2, FOXI1, FOXG1, NR1I2, MEF2C, NFKB1, VSX1, GATA1, SP2, STAT1, ERF, TBX15, SP3, HNF1A, MEIS2,
GSX1, VAX2, NHLH1, NR5A1, KLF14, HOXB8, HEY2, TFCP2, CEBPB, ESRRB, MEF2B, NKX2-8, IRF7, PITX3, BHLHE22, FOXP3, MNT, NR3C2, HOXD4, NFE2L1, FOXO6, POU2F2, IRF6, TBXT, MEIS1,
SREBF2, ZNF740, MYF5, EHF, BATF3, POU5F1, MSX2, LHX9, NFIX, FOXA3, ZEB1, E2F7, NR2F2, POU6F2, TCF3, VSX2, REL, SCRT1, KLF3, STAT3, E2F6, GSC2, KLF4, HOXA2, HOXD13,
LMX1B, PROP1, HOXB4, ELK1, EBF1, RUNX2, MEOX1, PRRX1, HES1, FOXB1, MIXL1, HNF4A, GSX2, EMX2, IRF9, NFKB2, IRF3, NKX2-5, LHX6, TGIF1, EOMES, HOXA7, ELK3, THRB, SOX15

Gene list: PMC8650232-12865 2021 464 MOESM10 ESM.xlsx-Table S7C-down Enrich motif2TF-Unnamed 2
Study: PMC8650232
